Protracted juvenile CLN3 disease
Homo sapiens, Orphanet rare diseases and associated genes

Identifier: ORPHA:699796
Parent terms: is a CLN3 disease

Associated genes (1):
- CLN3 (CLN3 lysosomal/endosomal transmembrane protein, battenin): disease-causing germline mutation(s), PMID:15965709
